Organism: Drosophila melanogaster
Source: FlyEnrichr library GO Biological Process 2018
Set type: genes annotated to a Gene Ontology biological process

Genes (42):
- faf (fat facets)
- scny (scrawny)
- PGRP-SA (Peptidoglycan recognition protein SA)
- Dark (Death-associated APAF1-related killer)
- PGRP-SD (Peptidoglycan recognition protein SD)
- LRR (Leucine-rich repeat)
- pirk (poor Imd response upon knock-in)
- upd1 (unpaired 1)
- Rala (Ras-like protein A)
- E(bx) (Enhancer of bithorax)
- unc-45 (uncoordinated 45)
- PGRP-SC1b (Peptidoglycan recognition protein SC1b)
- puf (puffyeye)
- Lam (Lamin)
- slif (slimfast)
- SP2353 (SP2353)
- wun (wunen)
- l(2)34Fc (lethal (2) 34Fc)
- PGRP-LD (Peptidoglycan recognition protein LD)
- RYBP (Ring and YY1 Binding Protein)
- PGRP-LF (Peptidoglycan recognition protein LF)
- Prx5 (Peroxiredoxin 5)
- PGRP-LA (Peptidoglycan recognition protein LA)
- senju (senju)
- PGRP-LE (Peptidoglycan recognition protein LE)
- Usp2 (Ubiquitin specific protease 2)
- Atg6 (Autophagy-related 6)
- Prosalpha6T (Proteasome alpha6 subunit, Testis-specific)
- PGRP-LB (Peptidoglycan recognition protein LB)
- GstO2 (Glutathione S transferase O2)
- PGRP-LC (Peptidoglycan recognition protein LC)
- LysE (Lysozyme E)
- PGRP-SB2 (Peptidoglycan recognition protein SB2)
- tefu (telomere fusion)
- Nxt1 (NTF2-related export protein 1)
- PGRP-SC1a (Peptidoglycan recognition protein SC1a)
- Tim10 (Translocase of inner membrane 10)
- Glyp (Glycogen phosphorylase)
- PGRP-SC2 (Peptidoglycan recognition protein SC2)
- sax (saxophone)
- PGRP-SB1 (Peptidoglycan recognition protein SB1)
- MED6 (Mediator complex subunit 6)

Gene set: negative regulation of immune response (GO:0050777)
